intracellular monoatomic ion homeostasis
Macaca mulatta, Gene Ontology annotations

A homeostatic process involved in the maintenance of a steady state level of monoatomic ions within a cell. Monatomic ions (also called simple ions) are ions consisting of exactly one atom.

Identifier: GO:0006873
Synonyms: cellular monoatomic ion homeostasis
Parent terms: is a monoatomic ion homeostasis; is a intracellular chemical homeostasis
Child terms with annotated genes: intracellular monoatomic anion homeostasis (5); intracellular monoatomic cation homeostasis (307)
Aspect: biological process
Further genes annotated only to more specific terms: 312
Evidence codes: IEA electronic annotation; ISS sequence or structural similarity

Genes annotated directly (3):
- O77608: involved in, ISS
- RHAG (Rh associated glycoprotein): involved in, IEA; ISS
- RHCG (Rh family C glycoprotein): involved in, IEA; ISS
